Reactome Pathways 2024
Organism: Homo sapiens
Source: Harmonizome
Sets of proteins participating in pathways from Reactome, updated for 2024

Defective pro-SFTPC causes SMDP2 and RDS: SFTPC
Defective factor XII causes hereditary angioedema: F12, F2, KLKB1
Synthesis of PS: PTDSS1, PTDSS2
VLDL clearance: APOB, APOBR, APOC1, APOC4, LSR, VLDLR
Synthesis of dolichyl-phosphate-glucose: ALG5, NUDT14
Inhibition of Host mRNA Processing and RNA Silencing: CPSF4, GNL3, PABPN1
Defective gamma-carboxylation of F9: F9, GGCX
NFE2L2 regulating inflammation associated genes: CCL2, CREBBP, CXCL8, EP300, MAFK, NFE2L2
Defective Mismatch Repair Associated With MSH3: MSH2, MSH3
Nucleotide catabolism defects: PNP
Mitochondrial transcription termination: MTERF1
Tyrosine catabolism: FAH, GSTZ1, HGD, HPD, TAT
Defective SLC35D1 causes SCHBCKD: SLC35D1
Defective CYP19A1 causes AEXS: CYP19A1
Defective ALG12 causes CDG-1g: ALG12
Synthesis of IPs in the nucleus: IP6K1, IP6K2, IPMK, IPPK
HDL clearance: AMN, APOA1, CUBN, HDLBP, SCARB1
Estrogen biosynthesis: AKR1B15, CYP19A1, HSD17B1, HSD17B11, HSD17B14, HSD17B2
Defective CBLIF causes IFD: CBLIF
Pyrimidine biosynthesis: CAD, DHODH, UMPS
Defective ABCA12 causes ARCI4B: ABCA12
Defective ALG2 causes CDG-1i: ALG2
Defective ALG6 causes CDG-1c: ALG6
Defective ABCD1 causes ALD: ABCD1
Defective Mismatch Repair Associated With MLH1: MLH1, PMS2
Biosynthesis of DPA-derived SPMs: ALOX12, ALOX15, ALOX5, PTGS2
Defective DPM3 causes DPM3-CDG: DPM1, DPM2, DPM3
Melanin biosynthesis: DCT, OCA2, SLC45A2, TYR, TYRP1
Defective PAPSS2 causes SEMD-PA: PAPSS2
Defective MTR causes HMAG: MTR, MTRR
